# pathogen induced antimicrobial gene expression variant

Organism: Caenorhabditis elegans
Source: WormBase phenotype annotations
Further genes annotated only to more specific terms: 345

Changes in the levels of innate immune gene products in response to pathogen exposure are significantly different from that observed in control animals.

Genes whose perturbation gives this phenotype (7):
- dapk-1 (Death-associated protein kinase dapk-1;non-specific serine/threonine protein kinase): (allele) WBPaper00033131
- dcar-1 (G-protein coupled receptors family 1 profile domain-containing protein): (allele) WBPaper00045575
- egl-8 (1-phosphatidylinositol 4,5-bisphosphate phosphodiesterase;1-phosphatidylinositol 4,5-bisphosphate phosphodiesterase beta egl-8;Phosphoinositide phospholipase C): (allele) WBPaper00033094
- gpa-12 (Guanine nucleotide-binding protein alpha-12 subunit): (allele) WBPaper00033094
- hlh-30 (Helix-loop-helix protein 30): (allele) WBPaper00045314
- nipi-3 (Protein nipi-3): (allele) WBPaper00033094
- tpa-1 (Protein kinase C-like 1): (allele) WBPaper00033094

Identifier: WBPhenotype:0001800
Parent terms: is a pathogen induced gene expression variant; is a innate immune response variant; is a antimicrobial gene expression variant
Child terms with annotated genes: hyperinduction of antimicrobial peptide expression after infection (28); no induction of antimicrobial peptide expression after infection (319)
